Organism: Homo sapiens
Source: GTRD 20.06 (part 1 of 4)
Method: at least one ChIP-seq meta-cluster of the factor in the promoter, -1000 to +100 bp from the transcription start site

Bound genes (11383):
7SK, AAAS, AACS, AAGAB, AAK1, AAMDC, AANAT, AAR2, AARS1, AARS2, AARSD1, AASDH, AATF, ABCA15P, ABCA17P, ABCA3, ABCA5, ABCA7, ABCB10, ABCB6, ABCB7, ABCB8, ABCB9, ABCC10, ABCC12,
ABCC2, ABCC4, ABCC5, ABCC5-AS1, ABCD1, ABCD3, ABCE1, ABCF1, ABCF2, ABCF3, ABHD10, ABHD11, ABHD13, ABHD14A, ABHD14A-ACY1, ABHD14B, ABHD16A, ABHD17A, ABHD17B, ABHD18, ABHD2, ABHD5, ABHD6, ABI1, ABI2,
ABITRAM, ABL2, ABLIM1, ABLIM2, ABR, ABRACL, ABRAXAS1, ABT1, ABTB1, AC000035.1, AC001226.1, AC002094.4, AC002310.2, AC002310.4, AC002456.1, AC002470.1, AC003101.2, AC003991.1, AC004156.1, AC004233.1, AC004233.2, AC004771.3, AC004771.4, AC004803.1, AC004839.2,
AC004895.1, AC004908.2, AC005332.1, AC005332.4, AC005342.1, AC005523.1, AC005540.1, AC005696.1, AC005759.1, AC005779.2, AC005785.1, AC005786.2, AC005828.3, AC005828.4, AC005972.1, AC005972.3, AC006449.2, AC006504.7, AC007029.1, AC007250.1, AC007563.2, AC007637.1, AC007663.3, AC007834.1, AC007881.3,
AC007950.2, AC008115.1, AC008406.3, AC008443.3, AC008443.4, AC008572.1, AC008608.2, AC008622.2, AC008686.1, AC008734.2, AC008735.2, AC008738.1, AC008763.1, AC008764.6, AC008764.7, AC008875.1, AC008897.2, AC009126.1, AC009133.2, AC009133.4, AC009163.7, AC009309.1, AC009403.2, AC009495.3, AC009560.1,
AC009812.1, AC009831.1, AC009961.1, AC010198.1, AC010205.1, AC010223.1, AC010271.2, AC010319.3, AC010327.5, AC010336.1, AC010336.3, AC010487.3, AC010504.1, AC010632.1, AC010761.2, AC010761.5, AC010761.6, AC010913.1, AC010997.3, AC010997.5, AC011445.2, AC011450.1, AC011466.1, AC011474.2, AC011481.1,
AC011498.1, AC011601.1, AC011815.1, AC012313.7, AC012313.9, AC012485.1, AC012615.1, AC012615.4, AC012676.3, AC013394.1, AC013565.3, AC015726.2, AC015795.1, AC015802.4, AC015849.2, AC015912.3, AC016027.1, AC016526.4, AC016773.1, AC016957.2, AC017083.1, AC018653.1, AC018653.3, AC018761.2, AC018926.2,
AC019131.1, AC019349.1, AC020558.1, AC020659.2, AC020765.2, AC020910.5, AC020922.4, AC021678.2, AC022007.1, AC022098.2, AC022098.4, AC022201.2, AC022364.1, AC022509.3, AC022509.4, AC023389.1, AC023509.3, AC024267.6, AC024575.1, AC025048.1, AC025257.1, AC025262.1, AC025287.2, AC025442.1, AC025766.1,
AC026191.1, AC026202.2, AC026316.2, AC026336.2, AC026458.2, AC026471.1, AC027307.1, AC027644.3, AC027682.6, AC034102.3, AC044849.1, AC048341.2, AC053503.5, AC064801.1, AC064807.3, AC067930.1, AC068418.1, AC068473.5, AC068580.1, AC068724.1, AC068831.6, AC069148.1, AC069185.1, AC073046.1, AC073263.2,
AC073389.1, AC073896.4, AC073957.1, AC074032.1, AC074044.1, AC074050.2, AC074212.1, AC078846.1, AC079174.1, AC079305.1, AC079305.3, AC079447.1, AC079610.1, AC080013.5, AC082651.4, AC083843.2, AC083880.1, AC084018.1, AC084024.3, AC084125.1, AC084211.1, AC087164.1, AC087239.1, AC087276.2, AC087289.2,
AC087392.5, AC087623.2, AC087752.3, AC090360.1, AC090607.5, AC090826.2, AC090844.2, AC090912.1, AC090948.2, AC091133.3, AC091212.1, AC091271.1, AC091564.2, AC091820.2, AC091965.1, AC092112.1, AC092168.2, AC092720.1, AC092944.1, AC093074.1, AC093249.2, AC093512.1, AC093620.1, AC093904.1, AC096536.2,
AC096920.1, AC098934.4, AC099508.1, AC099684.3, AC099811.5, AC100778.3, AC100793.2, AC100835.1, AC100872.2, AC103591.3, AC103724.3, AC103952.1, AC104506.1, AC104564.2, AC104564.3, AC104564.4, AC104662.2, AC104985.2, AC105137.2, AC106028.2, AC106037.3, AC106789.1, AC106864.1, AC108025.1, AC108142.1,
AC110285.6, AC112220.2, AC112907.1, AC112907.3, AC114271.1, AC114489.1, AC114730.1, AC114956.1, AC114956.3, AC115618.1, AC116021.1, AC116609.2, AC117394.2, AC118553.1, AC120024.1, AC120498.9, AC123595.2, AC124276.1, AC126763.1, AC127002.2, AC128687.2, AC129492.2, AC131235.3, AC132872.1, AC132872.2,
AC133550.3, AC133552.5, AC133919.2, AC134043.2, AC134772.1, AC135048.3, AC135050.5, AC135178.4, AC137590.2, AC137630.3, AC138932.2, AC139149.1, AC139530.1, AC140725.1, AC145285.3, AC145285.6, AC211476.2, AC233280.1, AC233992.3, AC239799.1, AC242426.2, AC242426.3, AC243585.2, AC244453.2, AC245014.3,
AC245052.1, AC245140.2, AC254629.1, AC254633.1, ACAA1, ACAA2, ACACA, ACACB, ACAD10, ACAD8, ACAD9, ACADM, ACADSB, ACADVL, ACAP1, ACAP2, ACAP3, ACAT1, ACBD3, ACBD5, ACBD7, ACCS, ACD, ACER2, ACER3,
ACIN1, ACLY, ACO1, ACO2, ACOT7, ACOX1, ACOX3, ACP1, ACP2, ACSL3, ACSL4, ACSL6, ACTB, ACTG1, ACTL6A, ACTL6B, ACTL8, ACTMAP, ACTN1, ACTN1-DT, ACTN3, ACTN4, ACTR1B, ACTR3B, ACTR5,
ACTR6, ACTR8, ACVR1, ACVR1B, ACVR1C, ACVR2A, ACVR2B, ACVR2B-AS1, ACY1, ACYP2, AD000671.3, ADAM10, ADAM11, ADAM15, ADAM23, ADAM29, ADAM9, ADAMTS1, ADAMTS17, ADAMTS3, ADAMTS6, ADAMTSL4, ADAMTSL5, ADAP2, ADAR,
ADARB1, ADAT1, ADAT2, ADAT3, ADCK5, ADCY3, ADCY7, ADCYAP1R1, ADD1, ADD2, ADGB, ADGB-DT, ADGRA1, ADGRA3, ADGRB2, ADGRB3, ADGRE2, ADGRE3, ADGRE5, ADGRF3, ADGRG1, ADGRL1-AS1, ADGRL2, ADGRL3, ADH5,
ADIPOR1, ADIPOR2, ADISSP, ADK, ADNP, ADNP2, ADO, ADPGK, ADPRM, ADPRS, ADRM1, ADSL, ADSS1, ADSS2, ADTRP, AEN, AF106564.1, AF111167.1, AF129075.2, AF129408.1, AF213884.3, AFAP1, AFF1, AFF4, AFF4-DT,
AFG1L, AFG2A, AFG2B, AFG3L1P, AFG3L2, AFMID, AGA, AGAP1, AGAP3, AGBL4, AGFG2, AGGF1, AGK, AGK-DT, AGMAT, AGO1, AGO2, AGO3, AGPAT1, AGPAT2, AGPAT3, AGPAT5, AGPS, AGPS-DT, AGRN,
AGTPBP1, AGTRAP, AHCTF1, AHCY, AHCYL1, AHCYL2, AHDC1, AHI1, AHI1-DT, AHSA1, AIFM2, AIG1, AIMP1, AIMP2, AIRIM, AJAP1, AJUBA, AK1, AK2, AK4, AK5, AK6, AK7, AKAP1, AKAP1-DT,
AKAP10, AKAP11, AKAP13, AKAP17A, AKAP3, AKAP8, AKAP8L, AKAP9, AKIP1, AKIRIN1, AKIRIN2, AKR1A1, AKR7A2, AKT1S1, AKT2, AKTIP, AL008635.1, AL008718.2, AL009181.1, AL020996.1, AL020997.2, AL021878.2, AL022157.1, AL023803.3, AL023806.1,
AL023881.1, AL031432.3, AL031665.2, AL031848.2, AL033528.2, AL034374.1, AL034428.1, AL035420.3, AL035427.1, AL049796.1, AL049840.4, AL080276.2, AL109614.1, AL109945.1, AL117332.1, AL118522.1, AL118558.3, AL121944.1, AL132857.1, AL133410.1, AL136131.2, AL136301.1, AL136361.1, AL137802.2, AL137856.1,
AL138762.1, AL138831.1, AL138831.2, AL138895.1, AL138966.2, AL138995.1, AL139099.4, AL139246.5, AL139286.2, AL139288.1, AL139384.2, AL139412.1, AL139424.1, AL157400.5, AL157813.1, AL157888.1, AL157904.1, AL158152.2, AL158835.2, AL160291.1, AL160313.1, AL160408.2, AL161640.1, AL161756.1, AL161772.1,
AL161785.3, AL161937.1, AL162171.1, AL162258.2, AL162386.2, AL162497.1, AL162713.1, AL353708.1, AL353708.3, AL353771.1, AL354892.1, AL354919.2, AL355001.2, AL355297.2, AL355490.2, AL356019.1, AL356441.1, AL356488.2, AL356859.1, AL357078.1, AL357314.1, AL358472.4, AL358473.1, AL358790.1, AL358933.1,
AL359397.1, AL359551.1, AL359636.1, AL359710.1, AL359711.2, AL359878.1, AL360012.1, AL360268.1, AL365436.2, AL390254.1, AL390816.2, AL390866.1, AL391069.3, AL392046.1, AL449266.1, AL449423.1, AL450992.1, AL451069.2, AL451085.1, AL512357.1, AL513320.1, AL583810.1, AL590714.1, AL590787.1, AL592164.1,
AL592166.1, AL596094.1, AL627171.1, AL645608.1, AL645941.1, AL663074.1, AL691403.2, AL731577.2, AL732292.2, AL732314.6, ALAS1, ALDH16A1, ALDH18A1, ALDH1A2, ALDH1B1, ALDH3A2, ALDH3B1, ALDH4A1, ALDH7A1, ALDOA, ALDOC, ALG1, ALG10, ALG12, ALG13,
ALG14, ALG1L10P, ALG2, ALG3, ALG5, ALG6, ALG8, ALG9, ALKBH1, ALKBH2, ALKBH4, ALKBH5, ALKBH6, ALKBH7, ALKBH8, ALMS1, ALOXE3, ALS2, ALYREF, AMACR, AMBRA1, AMD1, AMDHD2, AMER1, AMFR,
AMHR2, AMIGO1, AMIGO2, AMN1, AMN1-AS1, AMPD2, AMZ2, AMZ2P1, ANAPC1, ANAPC10, ANAPC11, ANAPC13, ANAPC15, ANAPC16, ANAPC2, ANAPC4, ANAPC5, ANAPC7, ANGEL1, ANGEL2, ANGPTL6, ANK1, ANK2, ANK3, ANKEF1,
ANKFY1, ANKH, ANKHD1, ANKIB1, ANKLE2, ANKMY1, ANKMY2, ANKRA2, ANKRD10, ANKRD11, ANKRD12, ANKRD13A, ANKRD13B, ANKRD13D, ANKRD16, ANKRD17, ANKRD17-DT, ANKRD24, ANKRD26, ANKRD27, ANKRD28, ANKRD33B, ANKRD36, ANKRD36B, ANKRD36BP2,
ANKRD36C, ANKRD37, ANKRD40, ANKRD42, ANKRD42-DT, ANKRD49, ANKRD54, ANKRD55, ANKRD9, ANKS1A, ANKS1B, ANKS3, ANKUB1, ANKZF1, ANLN, ANO10, ANO3, ANO6, ANO8, ANP32A, ANP32B, ANP32E, ANTKMT, ANTXR2, ANXA11,
ANXA2, ANXA4, AOPEP, AP000290.1, AP000347.2, AP000547.3, AP000781.1, AP000892.1, AP000894.4, AP000936.1, AP001062.2, AP001107.5, AP001160.2, AP001160.3, AP001178.1, AP001267.1, AP001267.2, AP001269.4, AP001412.1, AP001432.1, AP001437.1, AP001619.1, AP002433.1, AP003068.1, AP003419.2,
AP004609.1, AP005329.3, AP006621.1, AP1AR, AP1B1, AP1G2, AP1M1, AP1M2, AP1S1, AP1S3, AP2A1, AP2A2, AP2B1, AP2M1, AP2S1, AP3B1, AP3B2, AP3D1, AP3M1, AP3M2, AP3S1, AP4E1, AP4M1, AP5M1, AP5Z1,
APAF1, APBA2, APBA3, APBB2, APBB3, APC, APC2, APEH, APEX1, APH1A, APH1B, API5, APIP, APLF, APLP1, APLP2, APMAP, APOL1, APOL2, APOL4, APOO, APP, APP-DT, APPBP2, APPL1,
APPL2, APRT, APTR, APTX, AQP10, AQP11, AQP6, AQP8, AQR, ARAP1, ARB2A, AREG, AREL1, ARF3, ARF4, ARF6, ARFGAP1, ARFGAP2, ARFGAP3, ARFGEF2, ARFIP1, ARFIP2, ARFRP1, ARG2, ARHGAP1,
ARHGAP11A, ARHGAP11B-DT, ARHGAP19, ARHGAP19-SLIT1, ARHGAP20, ARHGAP23, ARHGAP28, ARHGAP29, ARHGAP29-AS1, ARHGAP32, ARHGAP33, ARHGAP4, ARHGAP40, ARHGAP44, ARHGAP45, ARHGDIA, ARHGDIG, ARHGEF10, ARHGEF10L, ARHGEF11, ARHGEF12, ARHGEF17, ARHGEF18, ARHGEF19, ARHGEF2,
ARHGEF2-AS1, ARHGEF3, ARHGEF37, ARHGEF39, ARHGEF4, ARHGEF40, ARHGEF6, ARID1A, ARID1B, ARID2, ARID3A, ARID3B, ARID4A, ARID5A, ARIH1, ARIH2, ARIH2OS, ARK2C, ARL1, ARL13B, ARL14EP, ARL15, ARL16, ARL2, ARL2-SNX15,
ARL2BP, ARL3, ARL4A, ARL4C, ARL5A, ARL6, ARL6IP1, ARL6IP6, ARL8B, ARMC1, ARMC10, ARMC2, ARMC5, ARMC6, ARMC7, ARMC8, ARMC9, ARMCX2, ARMCX5, ARMCX5-GPRASP2, ARMH1, ARMH3, ARMH4, ARPC1A, ARPC1B,
ARPC3, ARPC5L, ARPIN, ARPIN-AP3S2, ARPP21, ARRB2, ARRDC1, ARRDC1-AS1, ARRDC2, ARRDC3, ARRDC3-AS1, ARRDC4, ARSA, ARSG, ARSK, ARV1, ARX, ASAP1, ASB13, ASB16-AS1, ASB6, ASB7, ASCC1, ASCC2, ASCC3,
ASF1B, ASH1L, ASH2L, ASIC1, ASIC3, ASIC4, ASL, ASNS, ASNSD1, ASPH, ASPHD1, ASPM, ASPNAT, ASPSCR1, ASS1, ASTE1, ASTILCS, ASTN2, ASXL1, ASXL2, ATAD1, ATAD2, ATAD3A, ATAD3B, ATAD5,
ATF1, ATF2, ATF3, ATF5, ATF6, ATF6-DT, ATF6B, ATF7, ATF7-NPFF, ATF7IP, ATF7IP2, ATG10, ATG101, ATG12, ATG14, ATG16L1, ATG16L2, ATG2A, ATG4A, ATG4B, ATG4C, ATG5, ATG7, ATG9A, ATG9B,
ATIC, ATL1, ATL2, ATL3, ATM, ATMIN, ATN1, ATOSA, ATOSB, ATOX1, ATP11A, ATP13A1, ATP13A2, ATP13A3, ATP13A4, ATP1A1, ATP1A3, ATP1B1, ATP1B3, ATP2B1, ATP2B1-AS1, ATP2B4, ATP5F1A, ATP5F1B, ATP5F1C,
ATP5F1D, ATP5F1E, ATP5IF1, ATP5MC1, ATP5MC2, ATP5ME, ATP5MF, ATP5MF-PTCD1, ATP5MG, ATP5MJ, ATP5MK, ATP5PB, ATP5PF, ATP6V0A1, ATP6V0A2, ATP6V0B, ATP6V0C, ATP6V0D1, ATP6V0D1-DT, ATP6V0E1, ATP6V1A, ATP6V1B2, ATP6V1C1, ATP6V1D, ATP6V1E1,
ATP6V1G1, ATP6V1G2, ATP6V1G2-DDX39B, ATP6V1H, ATP7A, ATP8B1-AS1, ATP8B2, ATP8B3, ATP9B, ATPAF1, ATPAF2, ATPSCKMT, ATR, ATRAID, ATRN, ATXN10, ATXN1L, ATXN2, ATXN2-AS, ATXN2L, ATXN7L1, ATXN7L3, AUH, AUNIP, AUP1,
AURKA, AURKAIP1, AURKB, AVL9, AVPI1, AVPR1A, AXDND1, AXIN1, AZI2, AZIN2, B2M, B3GALNT2, B3GALT1-AS1, B3GALT4, B3GALT6, B3GALT9, B3GAT1, B3GAT3, B3GNT4, B4GALNT1, B4GALT2, B4GALT3, B4GALT4, B4GALT5, B4GALT7,
B4GAT1, B4GAT1-DT, B9D1, B9D2, BABAM1, BABAM2, BACC1, BACE1, BACE2, BACH2, BAD, BAG4, BAG5, BAG6, BAHCC1, BAHD1, BAIAP2, BAIAP2-DT, BAIAP3, BAK1, BANF1, BAP1, BARD1, BARHL1, BATF2,
BATF3, BAX, BAZ1A-AS1, BAZ1B, BAZ2A, BBC3, BBIP1, BBLN, BBOF1, BBS1, BBS10, BBS12, BBS2, BBS4, BBS5, BBS9, BBX, BCAN-AS2, BCAP29, BCAP31, BCAR1, BCAR3, BCAS2, BCAS3, BCAT1,
BCAT2, BCCIP, BCDIN3D, BCDIN3D-AS1, BCKDHA, BCKDHB, BCKDK, BCL2, BCL2L1, BCL2L11, BCL2L12, BCL2L13, BCL2L2, BCL2L2-PABPN1, BCL3, BCL6, BCL7B, BCL7C, BCO2, BCOR, BCORL1, BCS1L, BDP1, BECN1, BEND3,
BEND4, BET1, BET1L, BEX3, BEX4, BFAR, BFSP1, BHLHE40, BICC1, BICD1, BICD2, BICDL1, BICRA, BICRA-AS2, BICRAL, BID, BIK, BIN1, BIN3, BIRC5, BIRC6, BISPR, BIVM, BKGD, BLCAP,
BLM, BLOC1S1, BLOC1S2, BLOC1S3, BLOC1S6, BLTP1, BLTP2, BLTP3A, BLTP3B-DT, BLVRB, BLZF1, BMAL1, BMERB1, BMF, BMI1, BMP1, BMP2K, BMP2K-DT, BMP6, BMP8B, BMPR1A, BMS1, BMS1P1, BNIP1, BNIP2,
BNIP3, BNIP3L, BOD1, BOD1L1, BOLA1, BOLA3, BOLA3-DT, BOP1, BORA, BORCS5, BORCS7, BPHL, BPNT1, BPTF, BRAP, BRAT1, BRCA1, BRCA2, BRCC3, BRD1, BRD2, BRD3, BRD3OS, BRD4, BRD8,
BRD9, BRF2, BRI3, BRICD5, BRINP2, BRIP1, BRIX1, BRK1, BRME1, BRMS1, BRMS1L, BROX, BRPF1, BRPF3, BRSK1, BRSK2, BRWD3, BSCL2, BSG, BSN, BSN-DT, BST2, BTAF1, BTBD10, BTBD19,
BTBD3, BTBD9, BTD, BTF3, BTG1, BTG2, BTG2-DT, BTK, BTNL12P, BTNL9, BTRC, BUB1, BUB1B, BUB3, BUD13, BUD13-DT, BUD23, BUD31, BX323046.1, BX539320.1, BYSL, BZW1, BZW1-AS1, BZW2, C10orf143,
C10orf67, C10orf88B, C10orf95-AS1, C11orf21, C11orf24, C11orf65, C11orf68, C11orf71, C11orf96, C11orf97, C11orf98, C12orf43, C12orf57, C12orf76, C14orf119, C14orf93, C15orf40, C15orf61, C15orf62, C16orf46, C16orf86, C16orf95, C17orf100, C17orf58, C17orf67,
C17orf75, C18orf32, C18orf54, C19orf12, C19orf25, C19orf38, C19orf44, C19orf47, C19orf48P, C19orf53, C19orf73, C1D, C1GALT1C1, C1orf105, C1orf122, C1orf159, C1orf174, C1orf198, C1orf216, C1orf220, C1orf226, C1orf35, C1orf52, C1orf74, C1QBP,
C1QL1, C1QTNF1-AS1, C1QTNF6, C1RL, C2, C20orf96, C21orf58, C22orf23, C22orf39, C22orf46P, C2CD2, C2CD2L, C2CD3, C2CD4A, C2orf15, C2orf42, C2orf69, C2orf76, C2orf80, C2orf92, C3orf52, C3orf86P, C4orf33, C4orf36, C5AR1,
C5orf15, C5orf22, C5orf24, C5orf34, C6orf120, C6orf136, C6orf47, C6orf52, C6orf58, C6orf62, C6orf89, C7orf25, C7orf57, C8G, C8orf33, C8orf34, C8orf44, C8orf48, C8orf58, C8orf76, C8orf82, C9, C9orf163, C9orf43, C9orf78,
C9orf85, CA1, CA11, CA12, CA13, CA5B, CA5BP1, CA8, CAAP1, CABIN1, CABLES1, CABLES2, CACHD1, CACNA1E, CACNA1H, CACNA2D1, CACNB3, CACTIN, CACTIN-AS1, CACUL1, CACYBP, CAD, CADM2, CADM4, CADPS2,
CAGE1, CALB1, CALB2, CALCOCO1, CALD1, CALHM6, CALM1, CALM2, CALR, CALR3, CALU, CAMK2A, CAMK2G, CAMK2N2, CAMKMT, CAMKV, CAMLG, CAMSAP1, CAMSAP2, CAMSAP3, CAMTA1, CAMTA2, CAND1, CAND2, CANT1,
CANX, CAP1P2, CAP2, CAPN1, CAPN1-AS1, CAPN10, CAPN10-DT, CAPN12, CAPN15, CAPN5, CAPN7, CAPNS1, CAPRIN1, CAPRIN2, CAPS2, CAPZA1, CAPZB, CARD8, CARF, CARHSP1, CARHSP1-DT, CARMIL1, CARMIL3, CARNMT1, CARS1,
CARS2, CASC2, CASC3, CASKIN2, CASP2, CASP6, CASP7, CASP8, CASP9, CASS4, CAST, CASTOR1, CASTOR3P, CAT, CATIP, CATSPER2P1, CATSPERD, CATSPERG, CAVIN3, CBFB, CBLL1, CBR1, CBR3-AS1, CBR4, CBX1,
CBX3, CBX3P2, CBX4, CBX5, CBX7, CBX8, CBY1, CC2D1A, CC2D1B, CC2D2B, CCAR2, CCDC102B, CCDC107, CCDC112, CCDC117, CCDC12, CCDC121, CCDC124, CCDC125, CCDC126, CCDC127, CCDC13, CCDC137, CCDC137P1, CCDC138,
CCDC142, CCDC144NL, CCDC146, CCDC148, CCDC15, CCDC150, CCDC157, CCDC159, CCDC162P, CCDC163, CCDC167, CCDC169, CCDC169-SOHLH2, CCDC171, CCDC175, CCDC177, CCDC18, CCDC181, CCDC183, CCDC184, CCDC186, CCDC191, CCDC22, CCDC24, CCDC28A,
CCDC28A-AS1, CCDC28B, CCDC30, CCDC32, CCDC34, CCDC39-AS1, CCDC40, CCDC43, CCDC47, CCDC51, CCDC57, CCDC59, CCDC6, CCDC61, CCDC71, CCDC77, CCDC78, CCDC8, CCDC82, CCDC83, CCDC85C, CCDC86, CCDC87, CCDC88A, CCDC88B,
CCDC88C, CCDC88C-DT, CCDC9, CCDC90B, CCDC91, CCDC92, CCDC92B, CCDC97, CCHCR1, CCM2, CCN1, CCNA1, CCNA2, CCNB1, CCNB1IP1, CCNB2, CCND1, CCND3, CCNDBP1, CCNE1, CCNE2, CCNG2, CCNI, CCNJ, CCNK,
CCNL1, CCNL2, CCNO, CCNO-DT, CCNP, CCNQ, CCNT1, CCNT2, CCNYL1, CCP110, CCPG1, CCR10, CCR5AS, CCRL2, CCS, CCSAP, CCSER2, CCT2, CCT3, CCT4, CCT5, CCT6A, CCT6B, CCT6P1, CCT6P3,
CCT7, CCT8, CCZ1, CCZ1P1, CD101-AS1, CD164, CD22, CD247, CD2BP2, CD320, CD37, CD46, CD46P1, CD55, CD58, CD63, CD63-AS1, CD68, CD81, CD81-AS1, CD99P1, CDADC1, CDC123, CDC14A, CDC14B,
CDC16, CDC20, CDC20-DT, CDC20B, CDC23, CDC25A, CDC25B, CDC25C, CDC26, CDC27, CDC34, CDC37, CDC37L1, CDC37L1-DT, CDC40, CDC42, CDC42BPA, CDC42BPB, CDC42EP2, CDC42EP4, CDC45, CDC6, CDC73, CDCA2, CDCA3,
CDCA4, CDCA5, CDCA7, CDCA7L, CDCA8, CDH1, CDH13-AS2, CDH15, CDH23, CDH24, CDH4-AS1, CDHR2, CDHR3, CDIP1, CDIPT, CDIPTOSP, CDK1, CDK10, CDK11A, CDK11B, CDK13, CDK16, CDK19, CDK20, CDK2AP1,
CDK2AP2, CDK4, CDK5, CDK5R1, CDK5RAP1, CDK5RAP2, CDK5RAP3, CDK6, CDK6-AS1, CDK7, CDK8, CDK9, CDKAL1, CDKL1, CDKL2, CDKL3, CDKL5, CDKN1A, CDKN1C, CDKN2A, CDKN2AIP, CDKN2B, CDKN2B-AS1, CDKN2C, CDKN2D,
CDKN3, CDNF, CDON, CDPF1, CDR2, CDR2-DT, CDT1, CDV3, CDYL2, CEBPA, CEBPA-DT, CEBPB, CEBPB-AS1, CEBPZ, CEBPZOS, CECR2, CELF1, CELF2, CELF3, CELF5, CELF6, CELSR1, CELSR3, CEMIP2, CEMP1,
CENATAC, CENPA, CENPBD1P, CENPE, CENPF, CENPH, CENPI, CENPK, CENPL, CENPM, CENPN, CENPO, CENPP, CENPQ, CENPS, CENPS-CORT, CENPT, CENPU, CENPW, CENPX, CEP104, CEP112, CEP120, CEP126, CEP128,
CEP131, CEP135, CEP152, CEP164, CEP170, CEP170B, CEP19, CEP192, CEP20, CEP250, CEP290, CEP295, CEP350, CEP41, CEP43, CEP55, CEP57, CEP57L1, CEP63, CEP70, CEP72, CEP76, CEP83, CEP83-DT, CEP85,
CEP85L, CEP89, CEP95, CEP97, CERCAM, CERK, CEROX1, CERS5, CERS6, CES2, CETN2, CETN3, CFAP119, CFAP141, CFAP144, CFAP161, CFAP184, CFAP20, CFAP206, CFAP20DC, CFAP210, CFAP221, CFAP251, CFAP263, CFAP276,
CFAP298, CFAP298-TCP10L, CFAP299, CFAP36, CFAP410, CFAP418, CFAP43, CFAP45, CFAP46, CFAP47, CFAP52, CFAP53, CFAP54, CFAP57, CFAP58, CFAP58-DT, CFAP61, CFAP65, CFAP68, CFAP69, CFAP73, CFAP74, CFAP96, CFAP97, CFAP99,
CFL1, CFL1P1, CFL2, CGGBP1, CGREF1, CHAC1, CHAF1A, CHCHD1, CHCHD2, CHCHD2P1, CHCHD3, CHCHD4, CHCHD5, CHCHD6, CHCT1, CHD2, CHD3, CHD4, CHD6, CHD7, CHD8, CHD9, CHDH, CHEK1, CHEK2,
CHERP, CHFR, CHGA, CHIC1, CHIC2, CHID1, CHKA, CHLSN, CHMP1A, CHMP2A, CHMP4B, CHMP4C, CHMP5, CHMP7, CHN1, CHN2, CHODL, CHP1, CHPF, CHPF2, CHPT1, CHRAC1, CHRDL1, CHRNA5, CHRNB1,
CHRNB4, CHST12, CHST13, CHSY1, CHTF18, CHTF8, CHTOP, CHUK, CHURC1, CHURC1-FNTB, CIAO1, CIAO2B, CIAO3, CIAPIN1, CIART, CIB1, CIB2, CIC, CIDEB, CIDECP1, CIMAP1C, CIMAP3, CIMIP1, CIMIP5, CIMIP6,
CINP, CIP2A, CIPC, CIRBP, CISD1, CISH, CIT, CIZ1, CKAP2L, CKAP4, CKB, CKLF, CKLF-CMTM1, CKMT2-AS1, CKS1B, CKS2, CLASP1, CLASP2, CLASRP, CLBA1, CLCC1, CLCF1, CLCN2, CLCN3, CLCN5,
CLCN6, CLCN7, CLDN12, CLDN14-AS1, CLDN22, CLDND2, CLEC16A, CLEC2L, CLHC1, CLIC1, CLIC3, CLIC4, CLINT1, CLIP2, CLK1, CLK2, CLK3, CLK4, CLN3, CLN5, CLN6, CLN8, CLN8-AS1, CLNS1A, CLOCK,
CLP1, CLPB, CLPP, CLPTM1, CLPTM1L, CLPX, CLSPN, CLSTN2, CLSTN3, CLTA, CLTB, CLTC, CLUH, CLUHP3, CMBL, CMC1, CMC2, CMC4, CMPK1, CMTM3, CMTR1, CMTR2, CNBD2, CNBP, CNDP2,
CNEP1R1, CNGA4, CNGB1, CNIH1, CNIH2, CNIH3, CNIH4, CNN2, CNNM2, CNNM3, CNNM4, CNOT10, CNOT12, CNOT2, CNOT4, CNOT6, CNOT7, CNOT8, CNOT9, CNP, CNPPD1, CNPY2, CNPY4, CNR1, CNST,
CNTD1, CNTLN, CNTN4, CNTNAP1, CNTNAP2, CNTRL, CNTROB, COA1, COA3, COA4, COA5, COA6, COA6-AS1, COA7, COA8, COASY, COG1, COG2, COG4, COG5, COG6, COG7, COG8, COIL, COL19A1,
COL26A1, COL2A1, COL5A1, COL6A1, COL6A4P1, COLGALT1, COMMD1, COMMD10, COMMD2, COMMD4, COMMD5, COMMD6, COMMD8, COMMD9, COMT, COMTD1, COP1, COPA, COPB1, COPB2, COPB2-DT, COPE, COPG1, COPRS, COPS2,
COPS3, COPS5, COPS6, COPS7A, COPS7B, COPS8, COPS8-DT, COPS9, COPZ1, COQ10A, COQ10B, COQ2, COQ4, COQ5, COQ6, COQ7, COQ7-DT, COQ8A, COQ8B, COQ9, CORO1A, CORO1C, CORO2A, CORO6, CORO7,
CORO7-PAM16, COSMOC, COTL1, COX10, COX10-DT, COX11, COX14, COX15, COX16, COX17, COX18, COX19, COX20, COX4I1, COX5A, COX6A1, COX6B1, COX6B2, COX6CP18, COX7A2, COX7A2L, COX7C, COX8A, COXFA4, CP,
CPAP, CPB2-AS1, CPD, CPEB3, CPEB4, CPED1, CPLANE2, CPLX1, CPLX2, CPNE1, CPNE3, CPNE5, CPNE7, CPOX, CPS1, CPSF1, CPSF4, CPSF6, CPSF7, CPT2, CPTP, CPVL, CR1L, CRACD, CRACR2B,
CRAMP1, CRAT, CRBN, CRCP, CREB1, CREB3, CREB3L4, CREB5, CREBBP, CREBRF, CREBZF, CREG1, CREG2, CRELD1, CRELD2, CREM, CRIM1, CRIP1, CRIP2, CRIPT, CRKL, CRLF1, CRLF3, CRLS1, CRMP1,
CRNKL1, CROCC, CROCCP2, CRPPA-AS1, CRTAP, CRTC1, CRTC2, CRTC3, CRTC3-AS1, CRY1, CRY2, CRYBB2P1, CRYBG1, CRYBG2, CRYL1, CRYZ, CRYZL1, CS, CSDE1, CSE1L-DT, CSF2RA, CSGALNACT2, CSGALNACT2-DT, CSKMT, CSMD1,
CSMD3, CSNK1A1, CSNK1D, CSNK1E, CSNK1G1, CSNK1G2, CSNK1G3, CSNK2A1, CSNK2B, CSPP1, CSRNP2, CSRNP3, CSTF1, CSTF2, CSTF2T, CSTF3, CSTF3-DT, CSTPP1, CT66, CT70, CT75, CTB-30L5.1, CTBP1-DT, CTBP2, CTCF,
CTCFL, CTDNEP1, CTDP1, CTDP1-DT, CTDSP1, CTDSP2, CTDSPL2, CTH, CTIF, CTNNA1, CTNNA2, CTNNAL1, CTNNB1, CTNNBIP1, CTNNBL1, CTNS, CTPS1, CTPS2, CTR9, CTSA, CTSB, CTSC, CTSD, CTSF, CTSV,
CTSZ, CTTN, CTTNBP2, CTTNBP2NL, CTU1, CTU2, CUEDC2, CUL2, CUL3, CUL4A, CUL4B, CUL7, CUL9, CUTA, CUTC, CUX1, CUX2, CWC15, CWC25, CWC27, CWF19L1, CX3CL1, CXADR, CXCR4, CXorf38,
CXorf58, CXXC1, CXXC4, CXXC5, CYB561, CYB561A3, CYB561D1, CYB561D2, CYB5B, CYB5D1, CYB5D2, CYB5R4, CYB5R5, CYBA, CYBC1, CYC1, CYCS, CYGB, CYP11A1, CYP1B1, CYP1B1-AS1, CYP20A1, CYP26B1, CYP2R1, CYP39A1,
CYP46A1, CYP51A1-AS1, CYREN, CYRIB, CYSRT1, CYSTM1, CYTH1, CYTH2, CZIB, CZIB-DT, DAAM1, DAB1, DAB2, DACH1, DACT3, DACT3-AS1, DAD1, DAG1, DAGLA, DAGLB, DALRD3, DANCR, DAP, DAP-DT, DAP3,
DAPK1, DAPK3, DARS1, DARS1-AS1, DARS2, DAXX, DAZAP1, DBF4, DBF4B, DBI, DBIL5P, DBN1, DBNL, DBP, DBR1, DBT, DCAF1, DCAF11, DCAF12, DCAF13, DCAF15, DCAF16, DCAF17, DCAF4, DCAF5,
DCAF6, DCAF7, DCAKD, DCBLD2, DCDC1, DCK, DCLK1, DCLRE1C, DCP1A, DCP1B, DCPH1, DCTN1, DCTN2, DCTN3, DCTN5, DCTPP1, DCUN1D1, DCUN1D2, DCUN1D3, DCUN1D4, DCUN1D5, DCXR, DCXR-DT, DDA1, DDAH2,
DDB1, DDB2, DDC, DDHD1, DDHD1-DT, DDHD2, DDI2, DDIAS, DDIT4, DDN, DDOST, DDR1, DDX1, DDX10, DDX11, DDX11-AS1, DDX18, DDX19A, DDX19A-DT, DDX19B, DDX20, DDX21, DDX23, DDX24, DDX25,
DDX27, DDX31, DDX39A, DDX3X, DDX3Y, DDX41, DDX42, DDX46, DDX47, DDX49, DDX5, DDX50, DDX51, DDX52, DDX54, DDX55, DDX56, DDX59, DDX59-AS1, DEAF1, DECR1, DECR2, DEDD, DEDD2, DEF8,
DEGS1, DELE1, DEMA1, DENND11, DENND1B, DENND2A, DENND2B, DENND2C, DENND3, DENND3-AS1, DENND4A, DENND4B, DENND4C, DENND5A, DENND5B, DENND5B-AS1, DENND6A, DENND6A-DT, DENR, DEPDC1, DEPDC1B, DEPDC4, DEPDC7, DEPTOR, DERL1,
DERL2, DERL3, DESI1, DET1, DEUP1, DEXI, DFFA, DFFB, DGAT1, DGAT2, DGAT2-DT, DGCR2, DGCR6L, DGCR8, DGKA, DGKE, DGKQ, DGLUCY, DGUOK, DHCR24, DHCR7, DHCR7-DT, DHDDS, DHFR, DHODH,
DHPS, DHRS1, DHRS12, DHRS13, DHRS3, DHTKD1, DHX15, DHX16, DHX29, DHX30, DHX32, DHX33, DHX34, DHX35, DHX36, DHX37, DHX38, DHX40, DHX57, DHX58, DHX8, DHX9, DIABLO, DIAPH1, DIAPH3,
DICER1, DICER1-AS1, DIDO1, DIMT1, DIO2, DIO2-AS1, DIP2A, DIP2B, DIPK2A, DIS3, DIS3L, DIS3L-AS1, DIS3L2, DISP2, DISP3, DIXDC1, DKC1, DKFZP434A062, DKKL1, DLAT, DLEU2, DLG1, DLG1-AS1, DLG3, DLG4,
DLGAP1-AS6, DLGAP5, DLK2, DLL1, DLL4, DLST, DLX2, DLX2-DT, DLX6, DMAC2, DMAP1, DMD, DMGDH, DMKN, DMTF1, DMTF1-AS1, DMTN, DMWD, DMXL1, DMXL2, DNA2, DNAAF1, DNAAF10, DNAAF11, DNAAF19,
DNAAF2, DNAAF3, DNAAF4, DNAAF4-CCPG1, DNAAF5, DNAAF6, DNAAF8, DNAH1, DNAH11, DNAH14, DNAH6, DNAH7, DNAH9, DNAI1, DNAI4, DNAI7, DNAJA1, DNAJA3, DNAJB1, DNAJB11, DNAJB12, DNAJB13, DNAJB2, DNAJB4, DNAJB5,
DNAJB5-DT, DNAJB6, DNAJB9, DNAJC1, DNAJC11, DNAJC12, DNAJC16, DNAJC17, DNAJC18, DNAJC19, DNAJC2, DNAJC24, DNAJC25, DNAJC25-GNG10, DNAJC27, DNAJC27-AS1, DNAJC3, DNAJC3-DT, DNAJC30, DNAJC4, DNAJC5, DNAJC6, DNAJC8, DNAJC9-AS1, DNAL1,
DNAL4, DNALI1, DNASE1, DNASE2, DNER, DNLZ, DNM1, DNMT1, DNMT3A, DNPEP, DNPEP-AS1, DNTTIP1, DNTTIP2, DOC2A, DOCK1, DOCK11, DOCK3, DOCK4, DOCK5, DOCK7, DOCK7-DT, DOHH, DOLK, DOLPP1, DOP1A,
DORIP1, DPAGT1, DPCD, DPF1, DPF3, DPH1, DPH2, DPH3, DPH5, DPH5-DT, DPH6, DPH6-DT, DPH7, DPM1, DPM2, DPP3, DPP6, DPP7, DPP8, DPP9, DPY19L1, DPY19L2P2, DPY19L2P3, DPY19L2P4, DPY19L3,
DPY19L3-DT, DPY19L4, DPY30, DPYSL2, DPYSL3, DR1, DRAP1, DRC10, DRC2, DRC3, DRC4, DRC5, DRC7, DRC8, DRC9, DRG1, DRG2, DROSHA, DSCAM, DSCC1, DSE, DSN1, DST, DSTN, DSTYK,
DTD1, DTD2, DTL, DTNA, DTNB, DTWD1, DTX4, DTYMK, DUBR, DUS1L, DUS2, DUS3L, DUS4L, DUSP10, DUSP11, DUSP12, DUSP14, DUSP18, DUSP2, DUSP22, DUSP23, DUSP28, DUSP3, DUSP5, DUSP6,
DUSP7, DUT, DUT-AS1, DVL1, DVL2, DVL3, DXO, DYDC1, DYDC2, DYM, DYNC1I1, DYNC1I2, DYNC1LI1, DYNC2H1, DYNC2I1, DYNC2I2, DYNC2LI1, DYNLL1, DYNLRB2, DYNLT1, DYNLT2, DYNLT2B, DYNLT4, DYRK1A, DYRK1B,
DYRK2, DYRK3, DYRK4, DZANK1, DZIP1L, DZIP3, E2F1, E2F2, E2F3, E2F4, E2F5, E2F6, E2F7, E2F8, E4F1, EAF1, EAF2, EARS2, EBAG9, EBF1, EBF2, EBLN3P, EBNA1BP2, EBPL, ECD,
ECE1, ECE2, ECH1, ECHDC1, ECI1, ECI2, ECI2-DT, ECPAS, ECSIT, ECT2, EDC3, EDC4, EDEM1, EDEM2, EDF1, EDRF1, EDRF1-DT, EEA1, EED, EEF1A1, EEF1A1P23, EEF1AKMT2, EEF1AKMT3, EEF1B2, EEF1D,
EEF1E1, EEF1G, EEF2, EEF2K, EEF2KMT, EEFSEC, EEIG1, EEPD1, EFCAB10, EFCAB11, EFCAB12, EFCAB13, EFCAB14, EFCAB5, EFCAB6, EFCAB6-DT, EFCAB7, EFEMP2, EFHB, EFHC1, EFHD1, EFHD2, EFL1, EFNA1, EFNA3,
EFNA5, EFNB2, EFR3B, EFTUD2, EGFR, EGLN2, EGR1, EGR3, EGR4, EHBP1L1, EHD1, EHD4, EHHADH, EHMT1, EHMT2, EI24, EID1, EIF1, EIF1AD, EIF1AX, EIF2A, EIF2AK1, EIF2AK3, EIF2AK3-DT, EIF2AK4,
EIF2B1, EIF2B2, EIF2B3, EIF2B4, EIF2B5, EIF2D, EIF2S1, EIF2S2, EIF3A, EIF3B, EIF3D, EIF3E, EIF3F, EIF3G, EIF3H, EIF3I, EIF3J, EIF3J-DT, EIF3K, EIF3L, EIF3M, EIF4A1, EIF4A2, EIF4A3, EIF4B,
EIF4E, EIF4E2, EIF4E3, EIF4EBP1, EIF4EBP2, EIF4EBP3, EIF4ENIF1, EIF4G1, EIF4G2, EIF4G3, EIF4H, EIF5A, EIF5A2, EIF5B, EIF6, EIPR1, ELAC2, ELAPOR1, ELAPOR2, ELAVL1, ELAVL2, ELF2, ELFN1-AS1, ELK1, ELK4,
ELL, ELMOD2, ELN-AS1, ELOA, ELOA-AS1, ELOC, ELOF1, ELOVL1, ELOVL5, ELOVL6, ELP1, ELP2, ELP3, ELP4, ELP5, ELP6, EMC1, EMC1-AS1, EMC10, EMC2, EMC3, EMC4, EMC6, EMC7, EMC8,
EMC9, EMD, EME1, EME2, EMG1, EMG1-1, EML1, EML2, EML2-AS1, EML3, EML4, EML6, EMSY, EMSY-DT, ENAH, ENC1, ENDOG, ENDOV, ENG, ENGASE, ENKD1, ENKUR, ENO1, ENO1-AS1, ENO2

Factor: MXI1 (MAX interactor 1, dimerization protein)
